Disease: autosomal recessive spinocerebellar ataxia 25
Species: Rattus norvegicus
Database: Rat Genome Database disease ontology annotations
Description: An autosomal recessive cerebellar ataxia that has material basis in homozygous mutation in the ATG5 gene on chromosome 6q21.
Identifier: DOID:0080259
Synonyms: SCAR25
Parent terms: is a autosomal recessive cerebellar ataxia
Evidence codes: ISO sequence orthology

Genes annotated directly (1):
- Atg5 (autophagy related 5): ISO from ClinVar; ISO from OMIM
